# cell cycle

Organism: Candidozyma auris
Source: Gene Ontology annotations
Aspect: biological process
Evidence codes: IEA electronic annotation

The progression of biochemical and morphological phases and events that occur in a cell during successive cell replication or nuclear replication events. Canonically, the cell cycle comprises the replication and segregation of genetic material followed by the division of the cell, but in endocycles or syncytial cells nuclear replication or nuclear division may not be followed by cell division.

Genes annotated directly: acts upstream of or within, IEA (12):
CJI97_000964 CJI97_001029 CJI97_001386 CJI97_001412 CJI97_001866 CJI97_002239 CJI97_003187 CJI97_003434 CJI97_004618 CJI97_004847 CJI97_005628 CJI97_005629

Further genes annotated to more specific terms (161):
B9J08_000529, B9J08_001137, B9J08_002223, B9J08_003368, PGA4, B9J08_002432, B9J08_002403, B9J08_003740, B9J08_003398, B9J08_001009, B9J08_000412, B9J08_002497, B9J08_001654, B9J08_004791, B9J08_004258, B9J08_003424, B9J08_002720, B9J08_001297, B9J08_000499, B9J08_005013, B9J08_000907, B9J08_001890, B9J08_000984, B9J08_004166, B9J08_002308,
B9J08_000492, B9J08_004853, B9J08_004691, B9J08_003245, B9J08_004262, B9J08_004596, B9J08_000628, B9J08_005567, B9J08_001695, B9J08_001868, B9J08_000354, B9J08_000074, CJI97_003140, B9J08_000087, B9J08_005042, B9J08_003535, B9J08_001636, CDC10, B9J08_002137, B9J08_003937, B9J08_002420, B9J08_005411, B9J08_005347, B9J08_005016, B9J08_005462,
B9J08_004970, B9J08_002424, B9J08_004301, B9J08_003324, B9J08_001222, B9J08_005144, B9J08_001340, B9J08_002845, B9J08_005418, B9J08_001141, B9J08_005259, B9J08_002460, CJI97_002048, B9J08_004954, B9J08_003761, B9J08_001692, B9J08_000394, B9J08_002611, B9J08_002912, B9J08_001248, B9J08_000695, B9J08_001432, FKS1, B9J08_001230, B9J08_001130,
B9J08_004162, B9J08_001667, RAD51, B9J08_003880, MEC1, B9J08_001616, B9J08_002675, HRR25, B9J08_005515, B9J08_004068, B9J08_003360, B9J08_005213, B9J08_005412, B9J08_001960, B9J08_001075, B9J08_003387, B9J08_005202, B9J08_003034, B9J08_005249, B9J08_000945, B9J08_001693, B9J08_002829, B9J08_000153, B9J08_001474, B9J08_001647,
B9J08_005130, B9J08_003589, B9J08_004934, B9J08_001036, B9J08_002977, B9J08_001105, B9J08_004086, B9J08_001463, B9J08_001311, B9J08_000404, B9J08_000614, B9J08_004769, B9J08_004499, B9J08_001109, B9J08_003878, B9J08_002876, B9J08_000488, B9J08_004241, B9J08_004138, B9J08_002521, B9J08_003155, B9J08_004935, B9J08_000076, B9J08_001018, B9J08_002203,
B9J08_000561, B9J08_004463, B9J08_005136, RHO1, B9J08_004307, B9J08_003207, B9J08_002064, B9J08_004240, B9J08_002322, B9J08_002225, MEC3, B9J08_002608, B9J08_002503, B9J08_004948, B9J08_000485, B9J08_003220, B9J08_001675, B9J08_004910, B9J08_001644, CNA1, B9J08_004693, B9J08_002072, B9J08_004339, B9J08_005241, B9J08_005476,
CJI97_002199, B9J08_003856, B9J08_002051, B9J08_003765, B9J08_004578, B9J08_001348, B9J08_000130, B9J08_002401, B9J08_003467, B9J08_001357, B9J08_000444

Identifier: GO:0007049
Synonyms: cell-division cycle
Parent terms: is a cellular process
Child terms with annotated genes: mitotic cell cycle (112); cell cycle process (158); meiotic cell cycle (55)
